# Hypomyelination with atrophy of basal ganglia and cerebellum ORPHA:139441

Organism: Homo sapiens
Source: Enrichr library Orphanet Augmented 2021
Set type: genes associated with a disease
Resource: http://www.orphadata.org/

Genes (102):
AASDHPPT, AMER2, ANKRD46, ARL6IP1, ARPP19, ATXN7L3B, B3GAT2, BEX2, BTF3L4, C11orf58, CALM2, CAMKV, CAMTA1, CELF5, CGGBP1, CLDND1, CLVS2, CNOT7, CTNNA2, DCTN5, DDX24, EIF1AX, ELAVL3, ENO2, ENOPH1,
G3BP2, GAP43, GMFB, GNPDA2, GOLGA7, GPBP1, GPM6B, HNRNPDL, HSPA13, KCNQ2, KIF3A, KIF5A, KIF5C, LANCL1, LYRM2, MATR3, MEAF6, MOAP1, MOB4, MORF4L1, MRFAP1L1, MRPL50, MRPS14, MSANTD4, MZT1,
NAP1L3, NAPB, NCAN, NCBP2, NDUFA5, NDUFAF4, NIPA1, NUDT21, OCIAD1, OLFM3, PAIP2, PCNP, PJA2, POLR2M, PREPL, PSD2, RAB39B, RAP2A, RIT2, RNMT, RPRD1A, RSL24D1, SCAMP1, SCOC, SEPTIN3,
SEPTIN7, SERINC1, SKP1, SMIM13, SNCB, SNRNP27, SRP9, ST13, STMN4, SYT4, TIMM10B, TMEM151B, TMEM167A, TOMM20, TSPYL4, TUBB4A, UBE2K, UBE2N, UBE2V2, UFM1, VBP1, VSTM2B, YWHAQ, ZC3H15, ZCCHC12,
ZNF24, ZRANB2
